Gene set: PMC6093925-41598 2018 30713 MOESM7 ESM.xlsx-Down T0 T4-Gene Symbol
Species: Homo sapiens
Database: Enrichr library Rummagene signatures
Study: PMC6093925
Set type: gene sets mined from supplementary tables of open-access papers
Resource: https://rummagene.com/

Labelled down (95):
POLR2L, RPS27, ADSS2, PNO1, RPL23, GBP3, RPS11, SMARCA1, PSMC5, UCHL3, RPS2, OSGEP, RACK1, ABCB6, ADA, EIF3K, RPL27, GAPDH, EIF3A, SNRPD2, SRSF4, PABPC1, RPS19, TP53RK, POLR2E,
DDX51, ROMO1, CLK3, PLVAP, BRF1, TEP1, DDX1, RPS15, RPL21, TMA7B, COQ4, EMG1, RPL3, PWP1, GBP2, RPL32, HSPA1A, RAD51, CLP1, RAN, RPS26, COASY, CTU2, TMEM171, DHX15,
RPL34, POLR2K, RPL31, SCD, TMA7, SLC17A1, USP39, HMGB1, PABPC3, DPH6, MAK16, AQP2, PPIL2, SEC61A1, ERCC1, DPH1, RER1, RPS26P11, KRI1, ATPAF2, NOP58, RPS9, GBP1, RRP8, CYP24A1,
BUD31, CARM1, UTP15, RPS3A, UBA2, ATG3, TKT, SF3B5, RPL38, IMP4, RPS24, PALM, RPL4, PSMC1, DDX39B, WDR82, RPL37, DKC1, RPS21, PARK7
